UFSP2
Homo sapiens, Enrichr library BioPlex 2017

Set type: proteins that physically interact with the named protein or belong to its complex
Resource: http://bioplex.hms.harvard.edu/

Genes (21):
- AMIGO3 (adhesion molecule with Ig like domain 3)
- FAS (Fas cell surface death receptor)
- SIGLEC5 (sialic acid binding Ig like lectin 5)
- ASIC1 (acid sensing ion channel subunit 1)
- PCDHA4 (protocadherin alpha 4)
- ARFGAP1 (ARF GTPase activating protein 1)
- VASN (vasorin)
- CDHR5 (cadherin related family member 5)
- PLXDC2 (plexin domain containing 2)
- ASIC4 (acid sensing ion channel subunit family member 4)
- VAT1L (vesicle amine transport 1 like)
- KCNJ6 (potassium inwardly rectifying channel subfamily J member 6)
- KIR3DL2 (killer cell immunoglobulin like receptor, three Ig domains and long cytoplasmic tail 2)
- SLC16A11 (solute carrier family 16 member 11)
- HLA-C (major histocompatibility complex, class I, C)
- TMX1 (thioredoxin related transmembrane protein 1)
- CD79A (CD79a molecule)
- FAM177A1 (family with sequence similarity 177 member A1)
- NAPG (NSF attachment protein gamma)
- SIGLEC12 (sialic acid binding Ig like lectin 12)
- CPD (carboxypeptidase D)
